SOX2 19030024 ChIP-ChIP MESCs Mouse
Mus musculus, Enrichr library ChEA 2022

Study: PMID:19030024
Set type: target genes near binding peaks of a transcription factor in ChIP experiments
Resource: https://maayanlab.cloud/chea3/

Genes (625):
Vapa, Pcdhga12, Crls1, Picalm, Cenph, Cxcl12, Tubgcp2, Hes3, Prmt5, Ece1, Hormad1, Rnf125, Arrdc2, Plce1, Tbx5, Herpud1, Rnf6, Jtb, Pmm1, Sypl2, Lrit1, Cask, Rpl5, Lpxn, Atp6v1b1,
Rras, Glb1, Twsg1, Ndufv2, Zbtb5, Gja1, Gc, Arx, Rpl7a, Slc32a1, Ptma, Luzp2, Ap4m1, Usp2, Tmem129, Rcl1, Man1c1, Ap3d1, Dusp6, Dnaja2, Rims2, Ankrd10, Zfp36l1, Atp2a2, Armcx1,
Mecp2, Ccdc83, Slc25a25, Ercc5, Armc9, Tspan13, Flrt3, Rif1, Rabif, Ipo9, Il9r, Serbp1, Ndufc1, Slc38a2, Tgfbr3, Tmem60, Cnot10, Cox7c, Ssr2, Ovol2, Tacc3, Reep3, Sh2d3c, Mcm7, Stag1,
Pkd1l3, Rest, Pink1, Ccnt2, Snx3, Hs6st2, Stk4, Aktip, Sestd1, Eif2ak3, Gnpda2, Rtn4, Usf1, Klhl2, Tdrd3, Slc35b3, Klf15, Hebp1, Spred1, Ext1, Setd5, Itgb1, Grsf1, Peg10, Igsf11,
Dnajb6, Cdk5r2, Ccdc106, Mospd2, Xpo7, Slc30a7, Bmp4, Rcc2, Pbx3, Adamtsl4, Rsbn1, Dock7, Fancd2, Nfrkb, Nek2, Sp3, Dennd2d, Rilp, Pipox, Alg2, Ldhal6b, Rsf1, Wee1, Mnat1, Prkci,
Tbc1d5, Trim28, Ssbp3, Ubp1, Ankrd28, Dclk3, Id3, Lysmd3, Adcy7, Cdh12, Trim69, Nrbp1, Rnaseh1, Lrrc49, Jarid2, Ebp, Dexi, Bcl7c, Actr2, Mab21l2, Ccna2, Ppwd1, Maf, Sesn2, Sox2,
Mmab, Nfatc3, C1qtnf3, Reln, Gpc6, Ywhag, Cachd1, Serinc3, Vdac1, Cltc, Rap2b, Trib2, Sulf2, Asns, Dr1, Irx3, Fscn1, Slc30a9, Prrg2, Hibadh, Hey2, Zcrb1, Klhl25, Sorbs3, Crmp1,
Ralgps2, Ssb, Ddx25, Ankrd6, Sult1e1, Rpl3, Mnt, Lmln, Nr0b1, Pkia, Drp2, Uros, Gdf6, Gpx1, Serpinb11, Klhl1, Phospho2, Fbxw10, Ogt, Blcap, Tor1aip2, Tob2, Commd4, Myo5c, Eif4ebp1,
Snapc5, Phgdh, Pde4a, Opn3, Aqp5, Tceal1, Tcea1, Tmem14a, Cstf2, Ccdc125, Mtmr4, Dok2, Ltbp1, Klhl28, Golga7, Efnb2, Scml2, Cbx7, Alg9, Ets1, Nfkbia, Celsr2, Ubb, Sec61a1, Cd37,
Hs3st1, Taf13, Fbxl19, Hey1, Fdft1, Malt1, Klhl24, Itpkb, Syngr1, Polr1e, Fgd1, Rps19, Nagpa, Aspscr1, Znrf2, Btf3l4, Adipor2, Etv6, Polr3e, Kras, Rpe, Depdc7, Nefl, Apex2, Cxxc4,
Luc7l2, Rcbtb2, Dnajc2, Eya1, Fem1b, Tbx22, Fzd1, Rcbtb1, Gpm6a, Drc8, Nacc1, Nfib, Smad2, Nlk, Pabpc5, Homer2, Mgat2, Ddx6, Gpsm2, Gtpbp3, Lsm2, Ttc12, Pcdhb1, Cyb5r1, Parp12,
Asf1b, Gpr180, Gtf2a1, Mtnr1a, Shroom3, C1d, Ptpro, Mbnl3, Tmem100, Rab31, Slc36a4, Lrrc47, Tpcn1, Extl2, Nat10, Mgrn1, Pgls, Tmem70, Pon3, Tcf3, Pou3f2, Ski, Kcna3, Lsm8, Ripk3,
Rhob, Klf13, Ikzf2, Dck, Olfm3, Sfpq, Kcna6, Abhd13, Alg3, Pls3, Mrps33, Rfk, Gapdh, Pcdha12, Ndufb4, Ptp4a1, Ahctf1, Itga9, Rfc5, Mycn, Cenpb, Trim27, G3bp1, Rap2c, Ifitm2,
Sall4, Wnk1, Fzd5, Larp7, Six5, Zfp64, Leng8, Wdr1, Elk1, Rhof, Ing1, Nip7, Fzd10, Txnl1, Ica1, Nr0b2, Atox1, Itgav, Rfwd3, Nkx6-2, Yap1, Klf3, Plekhg3, Tmub1, Idua,
Kctd18, Cct6a, Zbtb8os, Calb2, Acp6, Mobp, Trpc4ap, Mbtd1, Dusp18, Mcf2, Otud6b, Vps37b, Vcp, Stard3nl, Arid1a, Smarcd1, Ube2g2, Epha3, Sin3b, Snupn, Skap2, Smpd2, Mtmr2, Pdha1, Asrgl1,
Ctf1, Spry2, Zbtb37, Huwe1, Tesk2, Ube2w, Basp1, Rpl37, H6pd, Yars2, Ccdc92, Copg2, Kcnj16, Senp6, Hspa5, Mphosph9, Smarcal1, Trappc3, Vps45, Dido1, Fbxo42, Zbtb33, Sntg2, Mybl1, Rnf185,
Ubr2, Kcnc1, Nmb, Itga1, Phc1, Rims1, Zfp91, Dab1, Gata6, Mllt6, Tomm34, Klf2, Fbxw2, Mat2b, Zfp37, Rtp4, Sox17, Pja1, Ppp1r15b, Ppp1r2, Ctdsp1, Atf4, Lfng, Raver2, Nosip,
Serpinh1, Elovl6, Chchd7, Dclre1b, Zhx2, Slc12a6, Cacng3, Plxnb1, Dgkk, Ap1s2, Srp9, Rpp38, Cacybp, Wdr45, Cdk9, Spty2d1, Slc9a2, Erp27, Nap1l2, Klhl22, Robo2, Irx6, Lsr, Brca1, Uhrf2,
Nodal, Setd6, Trh, Tnrc6b, Kpna2, Pten, Casq2, Zbtb40, Atrnl1, Ppa2, Glg1, Ddx11, Cul1, Stk35, Lrrtm1, Cdk8, Rps9, Prim2, Gemin6, Oxnad1, Nexn, Tyw2, Tec, Kcna5, Gabra5,
Dppa5a, Sesn3, Idh2, Elf4, Tbx3, Trib1, Cstf3, Slc6a2, Irx1, Sh2d4b, Il6st, Chfr, Pan3, Rraga, Gjd2, Dgkq, Rgs12, Pik3ca, Dmc1, Polg2, Msh6, Fgfr2, Fbxw9, Crkl, Nap1l4,
Tmem74, Dis3l2, Cdc25b, Lrpap1, Gria3, Nid2, Zfyve16, Ofd1, Ivns1abp, Slc12a9, Zbtb45, Pcdhb5, Abhd11, Ahr, Ifitm1, Kcnv1, Mxd1, Rbbp7, Baz2b, Arhgdia, Nfe2l3, Stard7, Stip1, Per2, Cse1l,
Ntng1, Scgb3a1, Slc39a14, Tmem164, Rcn1, Hltf, Tceal5, Wwc1, Tbx20, Gna12, Tnfsf13b, Coxfa4, Cops2, Vim, Alg13, Ephx2, Duoxa1, Rps23, Chordc1, Rbm7, Fbxo15, Cog7, Hand2, Mthfd2, Fut9,
Tapt1, Kctd12, Prox1, Lin7a, Xpa, Gpr61, Ttc14, Gdf3, Zmynd19, Sqle, Foxd2, Rnf38, Napb, Ankfy1, Pex5, Nfatc4, Pou5f1, Slco5a1, Nudcd2, Rai2, Pfkfb1, Pcmtd1, Gart, Nbr1, Arl5a,
Dppa3, Jam2, Grk6, Fnbp4, Map4k4, Ccbe1, Map3k9, Gnaq, Slc7a3, Pcm1, Btk, Atoh8, Fbxo5, Afap1, Lef1, Bahd1, Rerg, Asb8, Terf1, Mynn, Il13ra2, Cdca5, Mrpl50, Chek1, Psma1,
Fah, Rpl12, Onecut1, Slc25a15, Glis2, Edem1, Trappc4, Hsd17b11, Egr1, Cebpg, Man1a2, Plxna3, Pus3, Dync1i2, Klf6, Tpd52l2, Bcar1, Lmbrd2, Nme1, Acad11, Trp53, Ttc23, Taf12, Hs6st1, Rax
